Organism: Homo sapiens
Source: TFLink, small- and large-scale evidence

Targets (1):
- SERPINE1 (serpin family E member 1)

Transcription factor: ARNTL2 (basic helix-loop-helix ARNT like 2)
